GPR132 (Homo sapiens): relations recorded in MSigDB transcription factor motif sets

GPR132 has its expression controlled by EGR1; EGR2; ELF2; ETS2.